# dystroglycan complex

Organism: Caenorhabditis elegans
Source: Gene Ontology annotations
Aspect: cellular component
Evidence codes: IBA biological aspect of ancestor

A protein complex that includes alpha- and beta-dystroglycan, which are alternative products of the same gene; the laminin-binding component of the dystrophin-associated glycoprotein complex, providing a link between the subsarcolemmal cytoskeleton (in muscle cells) and the extracellular matrix. Alpha-dystroglycan is an extracellular protein binding to alpha-laminin and to beta-dystroglycan; beta-dystroglycan is a transmembrane protein which binds alpha-dystroglycan and dystrophin.

Genes annotated directly (2):
- dgn-1 (Dystroglycan 1): part of, IBA
- dgn-2 (Peptidase S72 domain-containing protein): part of, IBA

Further genes annotated to more specific terms (3):
sgca-1 sgcb-1 sgn-1

Identifier: GO:0016011
Parent terms: is a plasma membrane protein complex; part of dystrophin-associated glycoprotein complex
Child terms with annotated genes: sarcoglycan complex (3)
